positive regulation of chemotaxis
Mus musculus, miEAA, miRPathDB GO Biological process mature

microRNAs (2):
mmu-miR-186-5p mmu-miR-142a-5p
